Gene list: cutaneous syndactyly
Species: Homo sapiens
Database: Harmonizome dataset HPO Gene-Disease Associations
Description: A soft tissue continuity in the A/P axis between two digits that extends distally to at least the level of the proximal interphalangeal joints, or a soft tissue continuity in the A/P axis between two digits that lies significantly distal to the flexion crease that overlies the metacarpophalangeal or metatarsophalangeal joint of the adjacent digits. (Human Phenotype Ontology, HP_0012725)
Link: http://compbio.charite.de/hpoweb/showterm?id=HP:0012725
Set type: phenotype
Association: gene-phenotype associations by mapping disease genes to disease phenotypes
Measurement: association by data aggregation

Genes (24):
- NECTIN4 (nectin cell adhesion molecule 4)
- NECTIN1 (nectin cell adhesion molecule 1)
- ORC1 (origin recognition complex subunit 1)
- CCBE1 (collagen and calcium binding EGF domains 1)
- KCTD1 (potassium channel tetramerization domain containing 1)
- LMBR1 (limb development membrane protein 1)
- FGFR2 (fibroblast growth factor receptor 2)
- LRP4 (LDL receptor related protein 4)
- FREM2 (FRAS1 related extracellular matrix 2)
- HOXD13 (homeobox D13)
- ROR2 (ROR family WNT receptor 2)
- MEGF8 (multiple EGF like domains 8)
- PAX3 (paired box 3)
- IRF6 (interferon regulatory factor 6)
- GJA1 (gap junction protein alpha 1)
- RBM10 (RNA binding motif protein 10)
- PIEZO2 (piezo type mechanosensitive ion channel component 2)
- FRAS1 (Fraser extracellular matrix complex subunit 1)
- NOG (noggin)
- DCHS1 (dachsous cadherin-related 1)
- GRIP1 (glutamate receptor interacting protein 1)
- MYH8 (myosin heavy chain 8)
- FAT4 (FAT atypical cadherin 4)
- WDR19 (WD repeat domain 19)
